uterus (part 2 of 3)
Mus musculus, Alliance of Genome Resources curated wild-type expression

Identifier: EMAPA:29915
Parent terms: part of female reproductive system
Child terms with annotated genes: uterine horn (29); endometrium (172); myometrium (103); adventitia of uterus (1); cervix uteri (469); vasculature of uterus (10); mesometrium (22); uterus stroma (33); uterus lumen (1); uterus serosa (1); uterus epithelium (102)
Aspect: anatomical structure
Further genes annotated only to more specific terms: 435

Genes expressed here, continued:
- Fras1 (Fraser extracellular matrix complex subunit 1): (TS28, RT-PCR) PMID:17462874
- Frem1: (TS28, RT-PCR) PMID:17462874
- Frem2: (TS28, RT-PCR) PMID:17462874
- Frmd4b: (TS28, knock-in reporter) PMID:24194600
- Frs2: (TS28, knock-in reporter) PMID:24194600; (TS28, RT-PCR) PMID:11335123
- Frzb: (TS28, RT-PCR)
- Fscn1: (TS28, western) PMID:7738015; (TS28, northern) PMID:7738015
- Fstl1: (TS28, RT-PCR) PMID:20861081
- Fth1: (TS28, knock-in reporter) PMID:24194600
- Ftsj1: (TS28, knock-in reporter) PMID:24194600
- Furin: (TS28, knock-in reporter) PMID:24194600
- Fxr2: (TS28, knock-in reporter) PMID:24194600
- Fzd1: (TS28, RT-PCR)
- Fzd10 (frizzled class receptor 10): (TS28, RT-PCR); (TS28, knock-in reporter)
- Fzd2: (TS28, knock-in reporter) PMID:24194600
- Fzd3: (TS28, knock-in reporter) PMID:24194600
- Fzd4: (TS28, knock-in reporter) PMID:24194600
- Fzd6: (TS28, knock-in reporter); (TS28, RT-PCR)
- Fzd8: (TS28, RT-PCR)
- Gabarapl2 (GABA type A receptor associated protein like 2): (TS28, knock-in reporter) PMID:24194600
- Gabbr1: (TS28, knock-in reporter); (TS28, RT-PCR)
- Gabpa: (TS28, RT-PCR) PMID:15656975; (TS28, northern) PMID:15656975
- Gabpb1: (TS28, northern) PMID:15656975; (TS28, RT-PCR) PMID:15656975
- Gabra3: (TS28, RT-PCR)
- Gabra4: (TS28, RT-PCR)
- Gabrp: (TS28, RT-PCR)
- Gabrq: (TS28, RT-PCR)
- Gal: (TS28, knock-in reporter) PMID:24194600
- Galnt17: (TS28, knock-in reporter) PMID:24194600
- Galp: (TS28, knock-in reporter) PMID:24194600
- Gas6: (TS28, knock-in reporter) PMID:24194600
- Gata2: (TS28, RT-PCR) PMID:16461905; (TS28, knock-in reporter) PMID:24194600; 1 more
- Gata4: (TS28, RNA in situ) PMID:9231805
- Gata5 (GATA binding protein 5): (TS28, knock-in reporter) PMID:24194600
- Gata6 (GATA binding protein 6): (TS28, northern) PMID:8660897
- Gatm: (TS28, northern) PMID:12671064
- Gdf10 (growth differentiation factor 10): (TS28, knock-in reporter) PMID:24194600
- Gfod1: (TS28, knock-in reporter) PMID:24194600
- Gfod2: (TS28, knock-in reporter) PMID:24194600
- Gfpt1: (TS28, knock-in reporter) PMID:24194600
- Ghrl: (TS28, RT-PCR) PMID:12746326
- Ghsr: (TS28, knock-in reporter) PMID:24194600
- Gimap6: (TS28, knock-in reporter) PMID:24194600
- Gimap8: (TS28, knock-in reporter) PMID:24194600
- Gins4: (TS28, knock-in reporter) PMID:24194600
- Gipc1: (TS28, northern) PMID:15527962
- Gjc1: (TS28, knock-in reporter) PMID:24194600
- Gkap1: (TS28, knock-in reporter) PMID:24194600
- Glis1: (TS28, northern) PMID:12042312
- Glis3: (TS28, northern) PMID:14500813
- Gm20544: (TS28, RT-PCR) PMID:36134711
- Gnao1: (TS28, knock-in reporter) PMID:24194600
- Gnpda2: (TS28, knock-in reporter) PMID:24194600
- Golga3: (TS28, knock-in reporter) PMID:24194600
- Golga7: (TS28, knock-in reporter) PMID:24194600
- Gosr2: (TS28, knock-in reporter) PMID:24194600
- Gpc2: (TS28, knock-in reporter) PMID:24194600
- Gpr151: (TS28, RT-PCR)
- Gpr156: (TS28, knock-in reporter) PMID:24194600
- Gpr19: (TS28, RT-PCR)
- Gpr20 (G protein-coupled receptor 20): (TS28, knock-in reporter) PMID:24194600
- Gpr37: (TS28, RT-PCR)
- Gpr84: (TS28, knock-in reporter) PMID:24194600
- Gpr87: (TS28, knock-in reporter) PMID:24194600
- Gprc5b: (TS28, RT-PCR) PMID:15677768
- Gprc5d: (TS28, RT-PCR) PMID:15677768
- Gps1: (TS28, northern) PMID:15183309; (TS28, western) PMID:15183309
- Gpsm1: (TS28, knock-in reporter) PMID:24194600
- Gpx1: (TS28, knock-in reporter) PMID:24194600; (TS28, northern) PMID:9508085
- Gpx3: (TS28, northern) PMID:9508085
- Gramd1c: (TS28, knock-in reporter) PMID:24194600
- Grb7: (TS28, northern) PMID:1409582
- Grcc10: (TS28, knock-in reporter) PMID:24194600
- Gria3: (TS28, knock-in reporter)
- Gria4: (TS28, RT-PCR)
- Grik1: (TS28, knock-in reporter) PMID:24194600
- Grik5 (glutamate receptor, ionotropic, kainate 5 (gamma 2)): (TS28, RT-PCR); (TS28, knock-in reporter)
- Grk5: (TS28, knock-in reporter); (TS28, RT-PCR)
- Grm3: (TS28, RT-PCR)
- Grm7 (glutamate receptor, metabotropic 7): (TS28, knock-in reporter); (TS28, RT-PCR)
- Gsk3b: (TS28, knock-in reporter); (TS28, RT-PCR)
- Gsn: (TS28, western) PMID:9819354
- Gtpbp10: (TS28, knock-in reporter) PMID:24194600
- Gtsf1l: (TS28, RT-PCR) PMID:17919994
- Gucy2g: (TS28, RT-PCR) PMID:14713286
- Gzmg: (TS28, RT-PCR) PMID:20704734
- H13: (TS28, RNA in situ) PMID:12972007
- H1f10: (TS28, knock-in reporter) PMID:24194600
- H3c2: (TS28, RT-PCR) PMID:26159997
- H3c6 (H3 clustered histone 6): (TS28, RT-PCR) PMID:26159997
- H3f3a: (TS28, RT-PCR) PMID:26159997
- H3f3b (H3.3 histone B): (TS28, knock-in reporter) PMID:24194600; (TS28, RT-PCR) PMID:26159997
- Hand2os1 (Hand2, opposite strand 1): (TS28, northern) PMID:27783597
- Hbb-bh2: (TS28, knock-in reporter) PMID:24194600
- Hbq1a: (TS28, knock-in reporter) PMID:24194600
- Hcrtr1 (hypocretin (orexin) receptor 1): (TS28, RT-PCR)
- Hdac10: (TS28, knock-in reporter) PMID:24194600
- Heg1: (TS28, knock-in reporter) PMID:24194600
- Hells (helicase, lymphoid specific): (TS28, knock-in reporter) PMID:24194600
- Hemgn: (TS28, knock-in reporter) PMID:24194600
- Herpud2: (TS28, knock-in reporter) PMID:24194600
- Heyl: (TS28, knock-in reporter) PMID:24194600
- Hibadh (3-hydroxyisobutyrate dehydrogenase): (TS28, knock-in reporter) PMID:24194600
- Hif1a: (TS28, RT-PCR) PMID:9558407; (TS28, RNase protection) PMID:9558407
- Hif1an: (TS28, western) PMID:20399150
- Higd2a: (TS28, knock-in reporter) PMID:24194600
- Hint1: (TS28, northern) PMID:9770345; (TS28, western) PMID:9770345
- Hip1r: (TS28, western) PMID:10613908
- Hlx: (TS28, RNase protection) PMID:1672660
- Hmbs: (TS28, knock-in reporter) PMID:24194600
- Hmcn2: (TS28, knock-in reporter) PMID:24194600
- Hmg20b: (TS28, northern) PMID:10486208
- Hmgn5 (high-mobility group nucleosome binding domain 5): (TS28, northern) PMID:10692437
- Hmox1: (TS28, northern) PMID:15081633
- Hmx1: (TS28, RNA in situ) PMID:9435283
- Hmx2: (TS28, RNA in situ) PMID:9435283
- Hmx3: (TS28, RNA in situ) PMID:9435283
- Hnf4a: (TS28, RT-PCR) PMID:18803630
- Hnrnpab: (TS28, knock-in reporter) PMID:24194600
- Hnrnpc (heterogeneous nuclear ribonucleoprotein C): (TS28, knock-in reporter) PMID:24194600
- Hoxa10: (TS28, RT-PCR) PMID:7700356
- Hoxa11: (TS24, knock-in reporter) PMID:18942146; (TS27, knock-in reporter) PMID:18942146; 1 more
- Hoxb7: (TS28, northern) PMID:1983116
- Hoxc12: (TS28, knock-in reporter) PMID:24194600
- Hpn: (TS28, RNA in situ) PMID:12744720; (TS28, northern) PMID:9395459; 1 more
- Hras: (TS28, RT-PCR) PMID:28117393
- Hrh1: (TS28, RT-PCR) PMID:10821762
- Hrh2: (TS28, RT-PCR) PMID:10821762
- Hsd17b1: (TS28, knock-in reporter) PMID:24194600; (TS28, northern) PMID:9224647
- Hsd17b11: (TS28, knock-in reporter) PMID:24194600
- Hsd17b2: (TS28, northern) PMID:9224647
- Hsd17b4: (TS28, northern) PMID:9224647
- Hsd3b1: (TS28, RT-PCR) PMID:9075693
- Hsd3b6: (TS28, RT-PCR) PMID:9075693
- Hsf1: (TS28, knock-in reporter) PMID:24194600
- Hsf2: (TS28, knock-in reporter) PMID:24194600
- Hspa5: (TS28, knock-in reporter) PMID:24194600
- Hspb1: (TS28, knock-in reporter) PMID:24194600
- Hspb8 (heat shock protein family B (small) member 8): (TS28, northern) PMID:11133685
- Hspg2: (TS28, immunohistochemistry) PMID:9337134
- Htr2b: (TS28, RT-PCR)
- Htr3b (5-hydroxytryptamine (serotonin) receptor 3B): (TS28, knock-in reporter) PMID:24194600
- Htr7: (TS28, RT-PCR)
- Ifitm1: (TS28, knock-in reporter) PMID:24194600
- Ifnar2: (TS28, northern) PMID:11154225
- Ifng: (TS28, knock-in reporter) PMID:24194600
- Ifngr1: (TS28, RNA in situ) PMID:8182339; (TS28, northern) PMID:8182339
- Ifnk (interferon kappa): (TS28, knock-in reporter) PMID:24194600
- Ift43 (intraflagellar transport 43): (TS28, knock-in reporter) PMID:24194600
- Ift74: (TS28, knock-in reporter) PMID:24194600
- Ift88: (TS28, knock-in reporter) PMID:24194600
- Igfbp7: (TS28, knock-in reporter) PMID:24194600
- Igfl3: (TS28, knock-in reporter) PMID:24194600
- Igsf21: (TS28, western) PMID:28864826
- Ikzf3: (TS28, knock-in reporter) PMID:24194600
- Ikzf5: (TS28, knock-in reporter) PMID:24194600
- Il11ra1: (TS28, RT-PCR) PMID:9073505
- Il15: (TS28, knock-in reporter) PMID:24194600
- Il1a: (TS28, RT-PCR) PMID:15232066; (TS28, RT-PCR) PMID:8953518
- Il1b: (TS28, RT-PCR) PMID:8953518
- Il1r1: (TS28, RT-PCR) PMID:8953518
- Il1r2: (TS28, knock-in reporter) PMID:24194600
- Il31ra: (TS28, knock-in reporter) PMID:24194600
- Il33: (TS28, knock-in reporter) PMID:24194600
- Il34: (TS28, RT-PCR) PMID:20504948
- Il6 (interleukin 6): (TS28, RT-PCR) PMID:20093401
- Il6ra: (TS28, knock-in reporter) PMID:24194600
- Il6st: (TS28, knock-in reporter) PMID:24194600
- Ilk: (TS28, knock-in reporter) PMID:24194600
- Ilrun: (TS28, knock-in reporter) PMID:24194600
- Inf2: (TS28, knock-in reporter) PMID:24194600
- Ing2: (TS28, knock-in reporter) PMID:24194600
- Inha: (TS28, RT-PCR) PMID:17071781
- Inhba: (TS28, RT-PCR) PMID:17071781; (TS28, RNase protection) PMID:8838799
- Inhbb: (TS28, RNase protection) PMID:8838799; (TS28, knock-in reporter) PMID:24194600; 1 more
- Ino80b: (TS28, knock-in reporter) PMID:24194600
- Ino80d: (TS28, knock-in reporter) PMID:24194600
- Inpp5e: (TS28, knock-in reporter) PMID:24194600
- Ints10: (TS28, knock-in reporter) PMID:24194600
- Ints12: (TS28, knock-in reporter) PMID:24194600
- Intu: (TS28, western) PMID:20067783
- Ipo8: (TS28, knock-in reporter) PMID:24194600
- Ipp: (TS28, knock-in reporter) PMID:24194600
- Iqgap2: (TS28, knock-in reporter) PMID:24194600
- Ireb2: (TS28, RT-PCR) PMID:23135277
- Irf8: (TS28, knock-in reporter) PMID:24194600
- Irx1 (Iroquois homeobox 1): (TS28, knock-in reporter) PMID:24194600
- Isca1: (TS28, knock-in reporter) PMID:24194600
- Itch (itchy, E3 ubiquitin protein ligase): (TS28, knock-in reporter) PMID:24194600
- Itga2: (TS28, immunohistochemistry) PMID:7521231
- Itga4 (integrin alpha 4): (TS28, RT-PCR) PMID:9916011
- Itga6: (TS28, RT-PCR) PMID:8573717
- Itga8: (TS28, knock-in reporter) PMID:24194600
- Itgav: (TS28, RT-PCR) PMID:9916011
- Itgb1: (TS28, RT-PCR) PMID:9916011; (TS28, RNA in situ) PMID:7521231
- Itgb3: (TS28, RT-PCR) PMID:9916011
- Itih5: (TS28, western) PMID:23539898; (TS28, RT-PCR) PMID:23539898
- Iws1: (TS28, immunohistochemistry) PMID:30208029
- Izumo1r: (TS28, knock-in reporter) PMID:24194600; (TS28, RT-PCR) PMID:11111049
- Jag2: (TS28, knock-in reporter) PMID:24194600
- Jam2: (TS28, knock-in reporter) PMID:24194600
- Jazf1: (TS28, knock-in reporter) PMID:24194600
- Junb: (TS28, knock-in reporter) PMID:24194600
- Jup: (TS28, knock-in reporter) PMID:24194600
- Katnb1: (TS28, knock-in reporter) PMID:24194600
- Kcna1: (TS28, knock-in reporter) PMID:24194600
- Kcnb1: (TS28, knock-in reporter) PMID:24194600
- Kcne1 (potassium voltage-gated channel, Isk-related subfamily, member 1): (TS28, northern) PMID:7943198
- Kcnh5: (TS28, RT-PCR)
- Kcnk1: (TS28, RT-PCR) PMID:9559671
- Kcnk7: (TS28, RT-PCR) PMID:10206991
- Kcnma1: (TS28, RT-PCR) PMID:16081418
- Kcnq1 (potassium voltage-gated channel, subfamily Q, member 1): (TS28, northern) PMID:9467008
- Kctd15: (TS28, knock-in reporter) PMID:24194600
- Kdr: (TS28, northern) PMID:7490564
- Kif1b: (TS28, knock-in reporter) PMID:24194600
- Kif26b: (TS28, knock-in reporter) PMID:24194600
- Kif2c (kinesin family member 2C): (TS28, knock-in reporter) PMID:24194600
- Kif3c: (TS28, knock-in reporter) PMID:24194600
- Kifc3: (TS28, knock-in reporter) PMID:24194600
- Klf13: (TS28, northern) PMID:10642511
- Klf4: (TS28, northern) PMID:12845703
- Klf5: (TS28, northern) PMID:9973612
- Klf7: (TS28, knock-in reporter) PMID:24194600
- Klf9: (TS28, knock-in reporter) PMID:24194600
- Klhdc2: (TS28, knock-in reporter) PMID:24194600
- Klhdc7a: (TS28, knock-in reporter) PMID:24194600
- Klhl8: (TS28, knock-in reporter) PMID:24194600
- Klk1: (TS28, RT-PCR) PMID:10456837
- Klk14: (TS28, knock-in reporter) PMID:24194600
- Klk1b21: (TS28, RT-PCR) PMID:10456837
- Klk1b27: (TS28, RT-PCR) PMID:10456837
- Klk8: (TS28, northern) PMID:9487112
- Kntc1: (TS28, knock-in reporter) PMID:24194600
- Kras: (TS28, RT-PCR) PMID:28117393
- Kremen1: (TS28, RT-PCR) PMID:12421700
- Kremen2 (kringle containing transmembrane protein 2): (TS28, RT-PCR) PMID:12421700
- Krit1: (TS28, RNA in situ) PMID:12204286; (TS28, knock-in reporter) PMID:24194600
- Krt8: (TS28, immunohistochemistry) PMID:21385577
- Ksr1: (TS28, RT-PCR) PMID:12133899
- L3mbtl2: (TS28, northern) PMID:22770845
- Lama4: (TS28, knock-in reporter) PMID:24194600
- Lama5: (TS28, knock-in reporter) PMID:24194600
- Lamtor1 (late endosomal/lysosomal adaptor, MAPK and MTOR activator 1): (TS28, northern) PMID:19177150; (TS28, knock-in reporter) PMID:24194600
- Lasp1: (TS28, northern) PMID:9511759
- Lats2: (TS28, knock-in reporter); (TS28, RT-PCR)
- Lbp (lipopolysaccharide binding protein): (TS28, knock-in reporter) PMID:24194600
- Lbr (lamin B receptor): (TS28, northern) PMID:18621876
- Lcn2: (TS28, northern) PMID:7545679; (TS28, knock-in reporter) PMID:24194600
- Ldlr: (TS28, northern) PMID:7595098; (TS28, northern) PMID:7544347
- Lef1 (lymphoid enhancer binding factor 1): (TS28, knock-in reporter) PMID:24194600
- Leprotl1: (TS28, knock-in reporter) PMID:24194600
- Lgals3: (TS28, knock-in reporter) PMID:24194600
- Lgi4: (TS28, knock-in reporter) PMID:24194600
- Lhfpl1: (TS28, RT-PCR) PMID:26964900
- Lhfpl2: (TS28, western) PMID:26964900; (TS28, RT-PCR) PMID:26964900
- Lhfpl4: (TS28, RT-PCR) PMID:26964900
- Lhfpl6: (TS28, RT-PCR) PMID:26964900
- Lif: (TS28, RNase protection) PMID:7689430; (TS28, RNA in situ) PMID:9435283; 1 more
- Lifr: (TS28, RNase protection) PMID:9396734; (TS28, northern) PMID:8621407
- Lima1: (TS28, knock-in reporter) PMID:24194600
- Limk2: (TS28, western) PMID:16399995
- Lims1: (TS28, northern) PMID:12651156
- Lims2: (TS28, northern) PMID:12651156
- Llgl2: (TS28, knock-in reporter) PMID:24194600
- Lmbr1: (TS28, RT-PCR)
- Lmbr1l (limb region 1 like): (TS28, knock-in reporter); (TS28, RT-PCR)
- Lmo1 (LIM domain only 1): (TS28, northern) PMID:2052354; (TS28, RT-PCR) PMID:2052354
- Lmod1 (leiomodin 1 (smooth muscle)): (TS28, western) PMID:22157009; (TS28, RT-PCR) PMID:22157009
- Lpar1: (TS28, knock-in reporter) PMID:24194600
- Lpar4: (TS28, knock-in reporter) PMID:24194600
- Lpar6: (TS28, knock-in reporter) PMID:24194600
- Lpin3: (TS28, knock-in reporter) PMID:24194600
- Lpl: (TS28, northern) PMID:7595098; (TS28, northern) PMID:7544347
- Lpp: (TS28, knock-in reporter) PMID:24194600
- Lrch1: (TS28, knock-in reporter) PMID:24194600
- Lrp1: (TS28, RT-PCR) PMID:15963947; (TS28, northern) PMID:7595098; 2 more
- Lrp5: (TS28, RT-PCR)
- Lrpap1: (TS28, northern) PMID:7544347; (TS28, northern) PMID:7595098
- Lrrc49: (TS28, knock-in reporter) PMID:24194600
- Lrrc8a: (TS28, knock-in reporter) PMID:24194600
- Lrrcc1: (TS28, knock-in reporter) PMID:24194600
- Lrrfip1: (TS28, knock-in reporter) PMID:24194600
- Lrrk1: (TS28, knock-in reporter) PMID:24194600
- Lta4h: (TS28, knock-in reporter) PMID:24194600
- Ltbp3: (TS28, RNA in situ) PMID:7730318
- Ltf: (TS28, knock-in reporter) PMID:24823394
- Lum: (TS28, knock-in reporter) PMID:24194600
- Lvrn: (TS28, RT-PCR) PMID:30745494
- Ly6a: (TS28, northern) PMID:11139227
- Ly6e: (TS28, RT-PCR) PMID:28679758
- Ly6k: (TS28, RT-PCR) PMID:20920470
- Lypla1: (TS28, knock-in reporter) PMID:24194600
- Macir (macrophage immunometabolism regulator): (TS28, knock-in reporter) PMID:24194600
- Macrod2: (TS28, RT-PCR) PMID:30619475; (TS28, western) PMID:30227424
- Mad2l1 (MAD2 mitotic arrest deficient-like 1): (TS28, RT-PCR) PMID:18676373
- Maged1 (MAGE family member D1): (TS28, RNA in situ) PMID:12204258; (TS28, immunohistochemistry) PMID:12204258
- Man1a: (TS28, northern) PMID:17121831
- Man1a2: (TS28, northern) PMID:17121831
- Man1c1: (TS28, northern) PMID:17121831
- Map3k8: (TS28, knock-in reporter) PMID:24194600
- Map7: (TS28, western) PMID:9745708; (TS28, northern) PMID:9745708
- Mapkapk2: (TS28, knock-in reporter) PMID:24194600; (TS28, knock-in reporter)
- Mapkbp1: (TS28, knock-in reporter) PMID:24194600
- Mars2: (TS28, knock-in reporter) PMID:24194600
- Mas1 (MAS1 proto-oncogene, G protein-coupled receptor): (TS28, RNase protection) PMID:11798184
- Mast3: (TS28, knock-in reporter) PMID:24194600
- Mat2a: (TS28, knock-in reporter) PMID:24194600
- Mbd6: (TS28, knock-in reporter) PMID:24194600
- Mbnl1: (TS28, northern) PMID:12915312
- Mbnl2: (TS28, northern) PMID:12915312
- Mbnl3: (TS28, northern) PMID:12915312
- Mcam: (TS28, knock-in reporter) PMID:24194600
- Mcrs1: (TS28, knock-in reporter) PMID:24194600
- Mdk: (TS28, northern) PMID:8537330
- Mdm2: (TS28, RT-PCR) PMID:8660994
- Mdp1: (TS28, knock-in reporter) PMID:24194600
- Mecom: (TS28, northern) PMID:1893871
- Med11: (TS28, knock-in reporter) PMID:24194600
- Meioc: (TS28, RT-PCR) PMID:26742488
- Meis1: (TS28, knock-in reporter) PMID:24194600
- Meltf: (TS28, RT-PCR) PMID:15716025
- Mettl16: (TS28, knock-in reporter) PMID:24194600
- Mettl28: (TS28, knock-in reporter) PMID:24194600
- Mex3b: (TS28, knock-in reporter) PMID:24194600
- Mfsd11: (TS28, RT-PCR) PMID:27272503
- Mfsd8: (TS28, knock-in reporter) PMID:24194600
- Mgp: (TS28, RNase protection) PMID:7754814
- Mib1: (TS28, northern) PMID:16061358
- Mib2: (TS28, northern) PMID:17987667
- Micos13: (TS28, knock-in reporter) PMID:24194600
- Mid1ip1: (TS28, knock-in reporter) PMID:24194600
- Mirc6: (TS28, RT-PCR) PMID:29337408
- Mllt6: (TS28, RT-PCR) PMID:21170927
- Mlx: (TS28, knock-in reporter) PMID:24194600
- Mmgt2: (TS28, knock-in reporter) PMID:24194600
- Mmp11: (TS28, northern) PMID:9508784
- Mmp14: (TS28, RNA in situ) PMID:9325265
- Mmp16: (TS28, knock-in reporter) PMID:24194600; (TS28, RT-PCR)
- Mmp17: (TS28, knock-in reporter); (TS28, RT-PCR)
- Mmp2: (TS28, northern) PMID:9508784; (TS28, RNA in situ) PMID:7626795
- Mmp21 (matrix metallopeptidase 21): (TS28, RT-PCR) PMID:14691307
- Mmp7: (TS28, RT-PCR) PMID:7579699; (TS28, northern) PMID:7579699
- Mmp8: (TS28, northern) PMID:9727011; (TS28, RT-PCR) PMID:9727011
- Mmrn1: (TS27, RT-PCR) PMID:14996434; (TS28, RT-PCR) PMID:14996434
- Mmrn2: (TS28, RT-PCR) PMID:14996434; (TS27, RT-PCR) PMID:14996434
- Mob2: (TS28, knock-in reporter) PMID:24194600
- Moxd1: (TS28, knock-in reporter) PMID:24194600
- Mpzl1 (myelin protein zero-like 1): (TS28, knock-in reporter) PMID:24194600
- Mrm3 (mitochondrial rRNA methyltransferase 3): (TS28, knock-in reporter) PMID:24194600
- Mrpl18: (TS28, knock-in reporter) PMID:24194600
- Mrpl22: (TS28, knock-in reporter) PMID:24194600
- Mrpl47: (TS28, knock-in reporter) PMID:24194600
- Mrpl51: (TS28, knock-in reporter) PMID:24194600
- Mrpl58: (TS28, knock-in reporter) PMID:24194600
- Mrps18c: (TS28, knock-in reporter) PMID:24194600
- Mrps25: (TS28, knock-in reporter) PMID:24194600
- Msn: (TS28, knock-in reporter) PMID:24194600
- Mst1: (TS28, western) PMID:10225971
- Msx1: (TS28, RNA in situ) PMID:1353971; (TS28, knock-in reporter) PMID:24194600
- Mt1: (TS28, northern) PMID:2612380
- Mtf1: (TS28, knock-in reporter) PMID:24194600
- Mthfd1: (TS28, knock-in reporter) PMID:24194600
- Mtmr1: (TS28, RT-PCR)
- Mtmr2: (TS28, RT-PCR); (TS28, knock-in reporter)
- Mtmr3: (TS28, knock-in reporter) PMID:24194600
- Mtnr1b: (TS28, knock-in reporter) PMID:24194600
- Muc16: (TS28, RT-PCR) PMID:18637025
- Myh10: (TS27, western) PMID:11121372; (TS28, western) PMID:33424621; 1 more
- Myh11: (TS28, RNA in situ) PMID:9435283; (TS28, western) PMID:11121372; 3 more
- Myh9: (TS28, western) PMID:33424621; (TS28, western) PMID:11121372; 1 more
- Myl2: (TS28, western) PMID:8207020
- Myl7: (TS28, RT-PCR) PMID:8207020
- Mylk: (TS28, western) PMID:8764148; (TS28, western) PMID:11121372; 4 more
- Myo7b: (TS28, knock-in reporter) PMID:24194600
- Myocd: (TS28, northern) PMID:12640126
- Naca: (TS28, RT-PCR) PMID:25313962
- Naip1: (TS28, RT-PCR)
- Nanog: (TS28, RT-PCR) PMID:15108323
- Naxe: (TS28, knock-in reporter) PMID:24194600
- Nbea: (TS28, RT-PCR) PMID:15071111
- Nbl1 (NBL1, DAN family BMP antagonist): (TS28, RNase protection) PMID:9831647
- Nbr1: (TS28, knock-in reporter) PMID:24194600
- Ncald: (TS28, knock-in reporter) PMID:24194600
- Ncbp3: (TS28, knock-in reporter) PMID:24194600
- Nckap1: (TS28, RT-PCR) PMID:19015308
- Nckap1l: (TS28, RT-PCR) PMID:19015308
- Ncoa1: (TS28, knock-in reporter) PMID:24194600
- Ncoa4: (TS28, RT-PCR) PMID:20354146; (TS28, western) PMID:20354146
- Ncoa5: (TS28, knock-in reporter) PMID:24194600
- Ncoa6: (TS28, RNA in situ) PMID:10681503
- Ncoa7: (TS28, knock-in reporter) PMID:24194600
- Ndrg1: (TS28, RT-PCR) PMID:25664690
- Ndufb11: (TS28, northern) PMID:16962385
- Ndufs1: (TS28, knock-in reporter) PMID:24194600
- Ndufv1: (TS28, knock-in reporter) PMID:24194600
- Nedd4: (TS28, knock-in reporter) PMID:24194600
- Nedd8: (TS28, western) PMID:15183309; (TS28, northern) PMID:15183309
- Nefh: (TS28, knock-in reporter) PMID:24194600
- Negr1: (TS28, knock-in reporter) PMID:24194600
- Nek1: (TS28, western) PMID:25030234
- Nek2: (TS28, knock-in reporter) PMID:24194600
- Nek7: (TS28, knock-in reporter) PMID:24194600
- Nemf: (TS28, knock-in reporter) PMID:24194600
- Nfatc3: (TS28, knock-in reporter) PMID:24194600
- Nfil3: (TS28, knock-in reporter) PMID:24194600
- Ngfr: (TS28, knock-in reporter) PMID:24194600
- Nid1: (TS28, immunohistochemistry) PMID:14506275
- Nid2: (TS28, knock-in reporter) PMID:24194600
- Nin: (TS28, knock-in reporter) PMID:24194600
- Nisch: (TS28, knock-in reporter) PMID:24194600
- Nlrp14: (TS27, RT-PCR) PMID:17567914
- Nlrp4f: (TS28, RT-PCR) PMID:31575650
- Nmb: (TS28, knock-in reporter) PMID:24194600
- Nme6: (TS28, knock-in reporter) PMID:24194600
- Nnat: (TS28, northern) PMID:7556909
- Nobox (NOBOX oogenesis homeobox): (TS28, knock-in reporter) PMID:24194600
- Nop10: (TS28, knock-in reporter) PMID:24194600
- Nos2: (TS28, RT-PCR) PMID:9314587
- Notch1: (TS28, knock-in reporter) PMID:24194600
- Notch3: (TS28, knock-in reporter) PMID:24194600
- Npas2: (TS28, northern) PMID:9012850
- Npr3: (TS28, knock-in reporter) PMID:24194600
- Npsr1: (TS28, knock-in reporter) PMID:24194600
- Nptn: (TS28, knock-in reporter) PMID:24194600
- Nr1d1: (TS28, knock-in reporter) PMID:24194600
- Nr2f1: (TS28, knock-in reporter) PMID:24194600
- Nr3c1 (nuclear receptor subfamily 3, group C, member 1): (TS28, RT-PCR) PMID:30698747
- Nr6a1: (TS28, knock-in reporter) PMID:24194600
- Nras: (TS28, RT-PCR) PMID:28117393
- Nrbp2: (TS28, knock-in reporter) PMID:24194600
- Nrg1: (TS28, RT-PCR) PMID:15306553
- Nrg4: (TS28, RT-PCR) PMID:15306553
- Nsd3: (TS28, knock-in reporter) PMID:24194600
- Nsf: (TS28, knock-in reporter) PMID:24194600
- Nsg1: (TS28, knock-in reporter) PMID:24194600
- Nsun5: (TS28, knock-in reporter) PMID:24194600
- Ntaq1: (TS28, knock-in reporter) PMID:24194600
- Nub1: (TS28, knock-in reporter) PMID:24194600
- Nucb2: (TS28, immunohistochemistry) PMID:28855042
- Nudt14: (TS28, knock-in reporter) PMID:24194600
- Nup37: (TS28, knock-in reporter) PMID:24194600
- Nup62: (TS28, knock-in reporter) PMID:24194600
- Nusap1: (TS28, RT-PCR) PMID:20807801; (TS28, northern) PMID:20807801
- Nxf1: (TS28, RT-PCR) PMID:23675524
- Nxf2: (TS28, RT-PCR) PMID:11566096
- Nxf7: (TS28, RT-PCR) PMID:11566096
- Nxn: (TS28, knock-in reporter) PMID:24194600
- Oas1d: (TS27, RT-PCR) PMID:17567914
- Odc1: (TS28, knock-in reporter) PMID:24194600
- Odf2: (TS28, RT-PCR) PMID:17078042
- Ogdh: (TS28, RT-PCR) PMID:16901643
- Ogn: (TS28, knock-in reporter) PMID:24194600
- Orai1: (TS28, knock-in reporter) PMID:24194600
- Osm: (TS28, knock-in reporter) PMID:24194600
- Osr2: (TS28, RT-PCR) PMID:23872338
- Otud4 (OTU domain containing 4): (TS28, knock-in reporter) PMID:24194600
- Otud6b: (TS28, knock-in reporter) PMID:24194600
- Ovol1: (TS28, knock-in reporter) PMID:24194600
- Oxtr: (TS28, RT-PCR) PMID:26442453; (TS28, knock-in reporter) PMID:26442453; 3 more
- P3h1: (TS28, RT-PCR) PMID:19652424; (TS28, knock-in reporter) PMID:24194600
- P3h2: (TS28, RT-PCR) PMID:19652424
- P3h3: (TS28, RT-PCR) PMID:19652424
- P4hb: (TS28, knock-in reporter) PMID:24194600
- Pacsin2: (TS28, knock-in reporter) PMID:24194600
- Padi2: (TS28, knock-in reporter) PMID:24194600
- Palb2: (TS28, knock-in reporter) PMID:24194600
- Palld: (TS28, RT-PCR) PMID:18924229; (TS28, western) PMID:18924229
- Pank3: (TS28, knock-in reporter) PMID:24194600
- Paox: (TS28, RT-PCR) PMID:12660232
- Pappa: (TS28, RT-PCR) PMID:21586553
- Pard3 (par-3 family cell polarity regulator): (TS28, knock-in reporter) PMID:24194600
- Parg: (TS28, knock-in reporter) PMID:24194600
- Parp11: (TS28, knock-in reporter) PMID:24194600
- Parp16: (TS28, knock-in reporter) PMID:24194600
- Parp8: (TS28, knock-in reporter) PMID:24194600
- Parpbp: (TS28, knock-in reporter) PMID:24194600
- Pate2: (TS28, knock-in reporter) PMID:24194600
- Patz1: (TS28, knock-in reporter) PMID:24194600
- Pawr: (TS28, knock-in reporter) PMID:24194600
- Pax2: (TS28, RNase protection) PMID:8517925
- Pcdh1: (TS28, RT-PCR) PMID:18729229
- Pcdh18: (TS28, knock-in reporter) PMID:24194600
- Pcdh9: (TS28, knock-in reporter) PMID:24194600
- Pcdhb22 (protocadherin beta 22): (TS28, knock-in reporter) PMID:24194600
- Pcgf1: (TS28, knock-in reporter) PMID:24194600
- Pcgf2: (TS28, knock-in reporter) PMID:24194600
- Pcnx3: (TS28, knock-in reporter) PMID:24194600
- Pcp4l1: (TS28, knock-in reporter) PMID:24194600
- Pcsk5: (TS28, knock-in reporter) PMID:24194600; (TS28, RT-PCR) PMID:16354705
- Pctp: (TS28, RNase protection) PMID:8645232
- Pcyt1a: (TS28, RT-PCR) PMID:12842190
- Pcyt1b: (TS28, RT-PCR) PMID:12842190
- Pde1b (phosphodiesterase 1B, Ca2+-calmodulin dependent): (TS28, RT-PCR)
- Pde8a: (TS28, knock-in reporter) PMID:24194600
- Pdgfa: (TS28, northern) PMID:7588258; (TS28, knock-in reporter) PMID:25166724; 1 more
- Pdgfb: (TS28, western) PMID:7588258; (TS28, northern) PMID:7588258
- Pdgfra (platelet derived growth factor receptor, alpha polypeptide): (TS28, northern) PMID:7588258
- Pdgfrb: (TS28, knock-in reporter) PMID:24194600; (TS28, northern) PMID:7588258
- Pdlim7: (TS28, RT-PCR) PMID:24278323; (TS28, western) PMID:24278323
- Pdpn (podoplanin): (TS28, knock-in reporter) PMID:24194600
- Pdzd8: (TS28, knock-in reporter) PMID:24194600
- Pdzk1: (TS27, RT-PCR) PMID:17567914
- Peli1: (TS28, knock-in reporter) PMID:24194600
- Penk: (TS28, knock-in reporter) PMID:24194600
- Per1: (TS28, immunohistochemistry) PMID:35149920; (TS28, RT-PCR) PMID:35149920; 1 more
- Per2: (TS28, RT-PCR) PMID:20450826
- Pes1: (TS28, knock-in reporter) PMID:24194600
- Pfdn6: (TS28, knock-in reporter) PMID:24194600
- Pfkfb4 (6-phosphofructo-2-kinase/fructose-2,6-biphosphatase 4): (TS28, knock-in reporter) PMID:24194600
- Pglyrp4: (TS28, RT-PCR) PMID:15177568
- Phc3: (TS28, knock-in reporter) PMID:24194600
- Phf14: (TS28, northern) PMID:22730381
- Phka2: (TS28, knock-in reporter) PMID:24194600
- Phkg2 (phosphorylase kinase, gamma 2 (testis)): (TS28, knock-in reporter) PMID:24194600
- Phpt1: (TS28, knock-in reporter) PMID:24194600
- Phtf1: (TS28, knock-in reporter) PMID:24194600
- Pibf1: (TS28, knock-in reporter) PMID:24194600
- Pigh (phosphatidylinositol glycan anchor biosynthesis, class H): (TS28, knock-in reporter) PMID:24194600
- Pigm: (TS28, knock-in reporter) PMID:24194600
- Pigq: (TS28, knock-in reporter) PMID:24194600
- Pik3ip1: (TS28, immunohistochemistry) PMID:29289536
- Pim1: (TS28, northern) PMID:9294606; (TS28, northern) PMID:15199164
- Pim2: (TS28, northern) PMID:9294606; (TS28, northern) PMID:15199164
- Pim3: (TS28, northern) PMID:15199164
- Pink1: (TS28, knock-in reporter) PMID:24194600
- Pip: (TS28, RT-PCR) PMID:12890565
- Pip4k2c: (TS28, knock-in reporter) PMID:24194600
- Pip5k1c: (TS28, knock-in reporter) PMID:24194600
- Pitx3: (TS28, knock-in reporter) PMID:24194600
- Pkd1: (TS28, knock-in reporter) PMID:24194600; (TS28, RNA in situ) PMID:10213389
- Pkd2 (polycystin 2, transient receptor potential cation channel): (TS28, western) PMID:10409293
- Pkdcc: (TS28, northern) PMID:19097194
- Pkhd1: (TS28, northern) PMID:12191969
- Pkn1: (TS28, knock-in reporter) PMID:24194600
- Pkn3: (TS28, knock-in reporter) PMID:24194600
- Pknox1: (TS28, RNase protection) PMID:10381567
- Pkp4: (TS28, knock-in reporter) PMID:24194600
- Plat: (TS28, knock-in reporter) PMID:24194600
- Plcb4: (TS28, knock-in reporter) PMID:24194600
- Plekha3: (TS28, knock-in reporter) PMID:24194600
- Plekha8 (pleckstrin homology domain containing A8): (TS28, knock-in reporter) PMID:24194600
- Plin4: (TS28, knock-in reporter) PMID:24194600
- Plpp3: (TS28, knock-in reporter) PMID:24194600
- Plpp6: (TS28, knock-in reporter) PMID:24194600
- Plrg1: (TS28, northern) PMID:19307306
- Pltp: (TS28, RT-PCR) PMID:15832314; (TS28, northern) PMID:15832314
- Pmch (pro-melanin-concentrating hormone): (TS28, knock-in reporter) PMID:24194600
- Pmepa1: (TS28, knock-in reporter) PMID:24194600
- Pmpcb: (TS28, knock-in reporter) PMID:24194600
- Pnn: (TS28, immunohistochemistry) PMID:16427813; (TS28, northern) PMID:16427813
- Pold2: (TS28, knock-in reporter) PMID:24194600
- Polr1a: (TS28, knock-in reporter) PMID:24194600
- Polr2h: (TS28, knock-in reporter) PMID:24194600
- Pom121: (TS28, knock-in reporter) PMID:24194600
- Pon2: (TS28, knock-in reporter) PMID:24194600
- Popdc1: (TS28, northern) PMID:10882522
- Popdc2: (TS28, northern) PMID:10882522
- Ppan: (TS28, RT-PCR) PMID:35554497
- Ppard: (TS28, RT-PCR); (TS28, knock-in reporter)
- Pparg (peroxisome proliferator activated receptor gamma): (TS28, RT-PCR) PMID:23840343
- Ppbp: (TS28, knock-in reporter) PMID:24194600
- Ppm1d: (TS28, RT-PCR) PMID:10756097
- Ppm1f (protein phosphatase 1F (PP2C domain containing)): (TS28, RT-PCR)
- Ppm1g: (TS28, knock-in reporter); (TS28, RT-PCR)
- Ppp1r11: (TS28, RT-PCR) PMID:17342733
- Ppp1r26: (TS28, knock-in reporter) PMID:24194600
- Ppp1r35: (TS28, knock-in reporter) PMID:24194600
- Ppp1r3b (protein phosphatase 1, regulatory subunit 3B): (TS28, northern) PMID:16949035
- Ppp1r9a: (TS28, northern) PMID:12840045
